# TG(18:1(9Z)/14:0/20:4(5Z,8Z,11Z,14Z))[iso6]

Organism: Homo sapiens
Source: Harmonizome dataset HMDB Metabolites of Enzymes
Set type: metabolite
Association: protein-metabolite associations by manual literature curation
Measurement: association by literature curation

Genes (26):
MGLL LIPE CES1 MTTP PNLIPRP2 PNPLA2 DGAT1 MOGAT1 PNLIP LIPC LIPF PLB1 LPL PNLIPRP3 MOGAT3 PNPLA4 MOGAT2 APOC2 LIPG P4HB PLIN4 PNPLA3 CEL DGAT2 PNLIPRP1
GPAT3

Link: http://www.hmdb.ca/metabolites/HMDB10450
